Organism: Drosophila melanogaster
Source: Alliance of Genome Resources curated wild-type expression

Genes expressed here (5):
- otp (orthopedia): (third instar larval stage, in situ reporter) PMID:33213520
- N (Notch): (embryonic stage 16, immunohistochemistry) PMID:22334475
- Delta (delta): (embryonic stage 16, immunohistochemistry) PMID:22334475
- byn (brachyenteron): (third instar larval stage, in situ reporter) PMID:33213520
- en (engrailed): (embryonic stage 16, immunohistochemistry) PMID:22334475

Structure: embryonic/larval ileum
Long middle section of the larval hindgut, between the pylorus and the rectum. This region has distinct dorsal and ventral sections with different gene expression patterns, these sections are separated by hindgut boundary cells.
Identifier: FBbt:00047161
Parent terms: is a ileum; part of embryonic/larval hindgut
